Organism: Homo sapiens
Source: Gene Ontology annotations
Aspect: biological process
Evidence codes: IEA electronic annotation; TAS traceable author statement

Genes annotated directly: involved in, TAS (9):
- CAPN2 (calpain 2)
- PKN2 (protein kinase N2)
- PDPK1 (3-phosphoinositide dependent protein kinase 1)
- PRKACB (protein kinase cAMP-activated catalytic subunit beta)
- PRKACA (protein kinase cAMP-activated catalytic subunit alpha)
- MTOR (mechanistic target of rapamycin kinase)
- GNAS (GNAS complex locus)
- PRKACG (protein kinase cAMP-activated catalytic subunit gamma)
- AKT1 (AKT serine/threonine kinase 1)

Genes annotated directly: involved in, TAS; IEA (13):
- PRKAR2A (protein kinase cAMP-dependent type II regulatory subunit alpha)
- ADCY4 (adenylate cyclase 4)
- PRKAR1A (protein kinase cAMP-dependent type I regulatory subunit alpha)
- ADCY9 (adenylate cyclase 9)
- ADCY6 (adenylate cyclase 6)
- ADCY7 (adenylate cyclase 7)
- ADCY2 (adenylate cyclase 2)
- PRKAR2B (protein kinase cAMP-dependent type II regulatory subunit beta)
- PRKAR1B (protein kinase cAMP-dependent type I regulatory subunit beta)
- ADCY3 (adenylate cyclase 3)
- ADCY1 (adenylate cyclase 1)
- ADCY5 (adenylate cyclase 5)
- ADCY8 (adenylate cyclase 8)

GO term: vascular endothelial cell response to laminar fluid shear stress
Any response to laminar fluid shear stress in a vascular endothelial cell.
Identifier: GO:0097700
Synonyms: blood vessel endothelial cell response to laminar fluid shear stress
Parent terms: is a cellular response to laminar fluid shear stress; is a vascular endothelial cell response to fluid shear stress
